Phenotype: abolished protein phosphorylation
Species: Schizosaccharomyces pombe
Database: PomBase single-locus phenotype annotations
Description: A cellular process phenotype in which the phosphorylation of one or more specific proteins, or of specific protein sites, does not occur.
Identifier: FYPO:0002678
Synonyms: protein phosphorylation abolished
Parent terms: is a abnormal protein phosphorylation
Child terms with annotated genes: abolished protein phosphorylation during vegetative growth (85); abolished protein autophosphorylation during vegetative growth (7); abolished protein phosphorylation during nitrogen starvation (3); abolished protein phosphorylation during glucose starvation (2); abolished protein phosphorylation during mating (3)

Genes whose perturbation gives this phenotype (28):
- ark1 (aurora kinase): ark1-K147R (amino_acid_mutation, Not assayed or wild type, Western blot assay) PMID:11950927
- bpb1 (zinc finger-splicing factor Bpb1): bpb1-P132G,P134G (amino_acid_mutation, Not assayed or wild type, Western blot assay) PMID:26167880; bpb1-R128E,R130E (amino_acid_mutation, Not assayed or wild type, Western blot assay) PMID:26167880; bpb1-2A (amino_acid_mutation, Not assayed or wild type, Western blot assay) PMID:26167880
- cdc10 (DNA-binding transcription factor, MBF transcription factor complex subunit Cdc10): cdc10-S720A,S732A (amino_acid_mutation, Not assayed or wild type, gel electrophoresis) PMID:24006488
- cdc17 (ATP-dependent DNA replication ligase Cdc17): cdc17-K42 (amino_acid_mutation, Not assayed or wild type, gel electrophoresis) PMID:7626804
- cdc4 (myosin II light chain cdc4): cdc4-S2A,S6A (amino_acid_mutation, Not assayed or wild type, Western blot assay) PMID:10364209
- cdr1 (serine/threonine protein kinase (NIM1 family) Cdr1/Nim1): cdr1-K41A (amino_acid_mutation, Not assayed or wild type, Western blot assay) PMID:31644361
- dis1 (TOG/XMAP215 microtubule plus end tracking polymerase Dis1): dis1delta (deletion, gel electrophoresis) PMID:16920624; dis1-6A (amino_acid_mutation, Not assayed or wild type, gel electrophoresis) PMID:16920624
- gad8 (serine/threonine protein kinase (AGC family) Gad8): gad8delta (deletion, Western blot assay) PMID:24247430; gad8-K259R (amino_acid_mutation, Not assayed or wild type, Western blot assay) PMID:24247430
- kin1 (MARK/PAR-1 kinase Kin1): kin1-TA (amino_acid_mutation, Not assayed or wild type, Western blot assay) PMID:29249658
- ksg1 (serine/threonine protein kinase Ksg1): ksg1-208 (amino_acid_mutation, Not assayed or wild type, Western blot assay) PMID:24247430
- mal3 (microtubule-binding protein Mal3): mal3-Q89R,S147A,T149A,S151A (amino_acid_mutation, Not assayed or wild type, Western blot assay) PMID:22134091
- mph1 (dual-specificity protein kinase Mph1): mph1-kd (amino_acid_mutation, Not assayed or wild type, Western blot assay) PMID:22521786
- pds5 (sister chromatid cohesion factor Pds5): pds5delta (deletion, Electrophoretic mobility shift assay data) PMID:28438891
- pef1 (cyclin-dependent protein kinase Pho85/PhoA-like Pef1): pef1delta (deletion, Western blot assay) PMID:31895039
- psl1 (pho85 family cyclin): psl1delta (deletion, Western blot assay) PMID:31895039
- rad21 (mitotic cohesin complex non-SMC subunit Rad21): rad21-T262A (amino_acid_mutation, Not assayed or wild type, Western blot assay) PMID:31895039
- rad3 (ATR checkpoint kinase Rad3): rad3delta (deletion, cell growth assay) PMID:19723888
- sin1 (MAP kinase-interacting protein Sin1): sin1-polyNQ (amino_acid_mutation, Not assayed or wild type, Western blot assay) PMID:28264193; sin1-L310H (amino_acid_mutation, Not assayed or wild type, Western blot assay) PMID:28264193; sin1-L364S (amino_acid_mutation, Not assayed or wild type, Western blot assay) PMID:28264193; 6 more
- spc7 (outer kinetochore KNL network protein, KNL-1 family member, blinkin, Spc7): spc7-12TA (amino_acid_mutation, Not assayed or wild type, cell growth assay) PMID:22660415
- ssp1 (calcium/calmodulin-dependent (CaMKK) protein kinase Ssp1): ssp1-KD (amino_acid_mutation, Not assayed or wild type, Western blot assay) PMID:24508166; ssp1delta (deletion, Western blot assay) PMID:24508166; ssp1delta (deletion, Western blot assay) PMID:29249658
- ste11 (DNA-binding transcription factor Ste11): ste11-T173D,S218D (amino_acid_mutation, Not assayed or wild type, Western blot assay) PMID:8945514
- ste7 (meiosis specific arrestin family membrane adaptor Ste7): sms1-22A (amino_acid_mutation, Not assayed or wild type, Western blot assay) PMID:41844616
- tor1 (TORC2 serine/threonine protein kinase Tor1): tor1delta (deletion, Western blot assay) PMID:33137119
- tor2 (TORC1 serine/threonine protein kinase Tor2): tor2-L2048S (amino_acid_mutation, Not assayed or wild type, Electrophoretic mobility shift assay data) PMID:36481249
- wat1 (TOR complex subunit Wat1): wat1delta (deletion, Electrophoretic mobility shift assay data) PMID:36481249; wat1-17 (amino_acid_mutation, Not assayed or wild type, Electrophoretic mobility shift assay data) PMID:36481249
- wis1 (mitogen-activated protein kinase kinase Wis1): wis1deltaN300 (partial_amino_acid_deletion, Overexpression, Western blot assay) PMID:12181336; wis1-DD (amino_acid_mutation, Overexpression, Western blot assay) PMID:12181336
- wpl1 (WAPL family protein): wpl1delta (deletion, Electrophoretic mobility shift assay data) PMID:28438891
- xlf1 (XRCC4-like factor xlf1): xlf1-AA (amino_acid_mutation, Not assayed or wild type, Enzyme assay data) PMID:25533340

Further genes annotated to more specific terms (81):
- act1 (actin)
- arf6 (ADP-ribosylation factor-like protein Arf6)
- ask1 (DASH complex subunit Ask1)
- bir1 (survivin Bir1)
- bub1 (protein kinase Bub1)
- bun107 (WD repeat-containing protein)
- bun62 (WD repeat-containing protein)
- byr1 (MAP kinase kinase Byr1)
- byr4 (two-component GAP Byr4)
- cdc13 (G2/M B-type cyclin Cdc13)
- cdc2 (cyclin-dependent protein kinase Cdk1/Cdc2)
- cdc25 (protein tyrosine phosphatase Cdc25)
- cdc45 (DNA replication pre-initiation complex subunit Cdc45)
- cdr2 (serine/threonine protein kinase Cdr2)
- cds1 (replication checkpoint kinase cds1)
- cmk2 (MAPK-activated protein kinase Cmk2)
- cnp3 (centromere protein)
- cpc2 (40S ribosomal protein RACK1)
- crb2 (DNA repair protein)
- csk1 (cyclin-dependent kinase-activating kinase Csk1)
- dam1 (DASH complex subunit Dam1)
- dma1 (mitotic spindle checkpoint ubiquitin ligase Dma1)
- duo1 (DASH complex subunit Duo1)
- fcp1 (RNA polymerase II CTD phosphatase Fcp1)
- fil1 (zf-GATA type transcription factor)
- fin1 (NIMA-like serine/threonine protein kinase Fin1)
- fkh2 (DNA-binding forkhead transcription factor Fkh2)
- gcn1 (translation initiation regulator Gcn1)
- gcn2 (eIF2 alpha kinase Gcn2)
- git3 (G-protein-coupled receptor Git3)
- git5 (G protein beta subunit Git5)
- gpa2 (heterotrimeric G protein alpha-2 subunit Gpa2)
- gsk3 (serine/threonine protein kinase Gsk3)
- hcn1 (anaphase-promoting complex TPR lobe accessory factor subunit Hcn1/Apc12)
- hsk1 (Dbf4(Dfp1)-dependent protein kinase Hsk1)
- hst4 (histone deacetylase, Sirtuin family, NAD-dependent Hst4)
- hus1 (checkpoint clamp complex protein Hus1)
- isp7 (2-oxoglutarate-Fe(2+) oxygenase superfamily protein)
- iss10 (protein Iss10)
- lsc1 (Lsk1 associated cyclin)
- lsg1 (Lsk1 complex gamma subunit lsg1)
- lsk1 (P-TEFb-associated cyclin-dependent protein kinase Lsk1)
- mcm4 (MCM DNA helicase complex subunit Mcm4)
- mcs4 (response regulator Mcs4)
- mkh1 (MEK kinase (MEKK) Mkh1)
- mrc1 (claspin)
- mre11 (Mre11 nuclease)
- nak1 (PAK-like kinase Nak1)
- orc2 (origin recognition complex subunit Orc2)
- pat1 (serine/threonine protein kinase Ran1/Pat1)
- pdp1 (PWWP domain protein Pdp1)
- pek1 (MAP kinase kinase Pek1)
- pka1 (cAMP-dependent protein kinase catalytic subunit Pka1)
- plo1 (Polo kinase Plo1)
- pmk1 (MAP kinase Pmk1)
- pom1 (DYRK family cell polarity protein kinase Pom1)
- psk1 (serine/threonine protein kinase S6K family Psk1)
- pyp1 (protein tyrosine phosphatase Pyp1)
- pyp2 (protein tyrosine phosphatase Pyp2)
- rad26 (ATR checkpoint kinase regulatory subunit Rad26)
- rad4 (BRCT domain protein Rad4)
- rad9 (checkpoint clamp complex protein Rad9)
- rga4 (Rho-type GTPase-activating protein Rga4)
- rga7 (Rho-type GTPase-activating protein Rga7)
- rgp1 (protein sat1)
- rnc1 (RNA-binding protein Rnc1)
- rpb1 (DNA-directed RNA polymerase II subunit Rpb1)
- rps601 (40S ribosomal protein S6)
- rps602 (40S ribosomal protein eS6)
- rum1 (CDK inhibitor Rum1)
- sck2 (serine/threonine protein kinase S6K family Sck2)
- set9 (histone lysine H4-K20 methyltransferase Set9)
- sid2 (serine/threonine protein kinase (NDR family) Sid2)
- sld3 (DNA replication pre-initiation complex subunit Sld3)
- srk1 (MAPK-activated protein kinase Srk1)
- ste20 (target of rapamycin complex 2 subunit ste20)
- ste4 (MAPK cascade adaptor protein Ste4)
- sty1 (mitogen-activated protein kinase Sty1)
- syt22 (guanyl-nucleotide exchange factor)
- tif211 (translation initiation factor eIF2 subunit alpha)
- zfs1 (zinc finger protein)
